Lansoprazole
Homo sapiens, Enrichr library IDG Drug Targets 2022

Set type: protein targets of a drug or compound
Resource: https://drugcentral.org/

Genes (11):
ATP4A ATP4B CYP2C19 CYP2D6 DDAH1 ENGASE FASN IDO1 IDO2 MAPT PHOSPHO1
